Gene set: KCNE1
Species: Homo sapiens
Database: Harmonizome dataset Pathway Commons Protein-Protein Interactions
Description: potassium channel, voltage gated subfamily E regulatory beta subunit 1. The product of this gene belongs to the potassium channel KCNE family. Potassium ion channels are essential to many cellular functions and show a high degree of diversity, varying in their electrophysiologic and pharmacologic properties. This gene encodes a transmembrane protein known to associate with the product of the KVLQT1 gene to form the delayed rectifier potassium channel. Mutation in this gene are associated with both Jervell and Lange-Nielsen and Romano-Ward forms of long-QT syndrome. Alternatively spliced transcript variants encoding the same protein have been identified. [provided by RefSeq, Jul 2008] (NCBI Entrez Gene Database, 3753)
Link: http://www.ncbi.nlm.nih.gov/gene/3753
Set type: interacting protein
Association: protein-protein associations from low-throughput or high-throughput protein-protein interaction data
Measurement: association by data aggregation

Genes (5):
PRKCA, ADRB2, KCNQ1, CALM1, KCNH2
